Set: ventral thalamus
Species: Danio rerio
Database: FishEnrichr library Anatomy GeneRIF Predicted zscore
Set type: genes predicted for the term from their co-expression with genes already linked to it

Genes (21):
appa, unc5b, tcf7l2, hsp70.3, otpb, bhlhe22, appb, zic3, dpysl3, stmn2b, gap43, pou3f2b, six3b, vsx1, nr2e1, sim1a, lmx1bb, ctnnb1, mab21l1, dmbx1a, slit1a
